# Flemming body

Organism: Gallus gallus
Source: Gene Ontology annotations
Aspect: cellular component
Evidence codes: IEA electronic annotation

A cell part that is the central region of the midbody characterized by a gap in alpha-tubulin staining. It is a dense structure of antiparallel microtubules from the central spindle in the middle of the intercellular bridge.

Genes annotated directly: located in, IEA (11):
- ARF6 (ADP ribosylation factor 6)
- CAPG (capping actin protein, gelsolin like)
- CEP55 (centrosomal protein 55)
- CHMP4C (charged multivesicular body protein 4C)
- EXOC1 (exocyst complex component 1)
- IST1 (IST1, ESCRT-III associated factor)
- KIF23 (kinesin family member 23)
- MICAL3 (microtubule associated monooxygenase, calponin and LIM domain containing 3)
- NUP62CL (nucleoporin 62 C-terminal like)
- VPS4A (vacuolar protein sorting 4 homolog A)
- VPS4B (vacuolar protein sorting 4 homolog B)

Identifier: GO:0090543
Parent terms: is a cellular anatomical structure; part of midbody
